Gene list: 3'-5'-exoribonuclease activity (GO:0000175)
Species: Drosophila melanogaster
Database: FlyEnrichr library GO Molecular Function 2018
Set type: genes annotated to a Gene Ontology molecular function

Genes (15):
- Snp (Snipper)
- Pop2 (Pop2)
- Not1 (Not1)
- twin (twin)
- Dis3l2 (Dis3 like 3'-5' exoribonuclease 2)
- PNPase (Polynucleotide phosphorylase)
- PAN2 (Poly(A)-binding protein-dependent poly(A) ribonuclease 2)
- CG10214 (uncharacterized protein)
- Dis3 (Dis3)
- Nbr (Nibbler)
- Not3 (CCR4-NOT transcription complex subunit 3)
- PAN3 (Poly(A) specific ribonuclease subunit PAN3)
- Rga (Regena)
- CG16790 (uncharacterized protein)
- CG44249 (uncharacterized protein)
